Gene list: organelle membrane fusion
Species: Homo sapiens
Database: Harmonizome dataset GO Biological Process Annotations 2015
Description: The joining of two lipid bilayers to form a single organelle membrane. (Gene Ontology, GO_0090174)
Link: http://amigo.geneontology.org/amigo/term/GO:0090174
Set type: biological process

Genes (88):
- DYSF (dysferlin)
- IRAG2 (inositol 1,4,5-triphosphate receptor associated 2)
- STX1A (syntaxin 1A)
- RAB20 (RAB20, member RAS oncogene family)
- CAV2 (caveolin 2)
- RAB7A (RAB7A, member RAS oncogene family)
- SYTL4 (synaptotagmin like 4)
- SYT16 (synaptotagmin 16)
- STX19 (syntaxin 19)
- RAB34 (RAB34, member RAS oncogene family)
- VAMP3 (vesicle associated membrane protein 3)
- SYT4 (synaptotagmin 4)
- C2CD5 (C2 calcium dependent domain containing 5)
- STX12 (syntaxin 12)
- SYTL5 (synaptotagmin like 5)
- SYT10 (synaptotagmin 10)
- VAMP2 (vesicle associated membrane protein 2)
- SYT9 (synaptotagmin 9)
- SYT17 (synaptotagmin 17)
- ANKFY1 (ankyrin repeat and FYVE domain containing 1)
- RAB8B (RAB8B, member RAS oncogene family)
- VPS4A (vacuolar protein sorting 4 homolog A)
- SYT7 (synaptotagmin 7)
- SYT5 (synaptotagmin 5)
- YKT6 (YKT6 vesicular SNARE protein)
- TECPR1 (tectonin beta-propeller repeat containing 1)
- SYT8 (synaptotagmin 8)
- VCPIP1 (valosin containing protein interacting protein 1)
- CLN3 (CLN3 lysosomal/endosomal transmembrane protein, battenin)
- DOC2A (double C2 domain alpha)
- SYT6 (synaptotagmin 6)
- STX10 (syntaxin 10)
- USO1 (USO1 vesicle transport factor)
- STX8 (syntaxin 8)
- DOC2B (double C2 domain beta)
- STX16 (syntaxin 16)
- SYT13 (synaptotagmin 13)
- BET1 (Bet1 golgi vesicular membrane trafficking protein)
- STX3 (syntaxin 3)
- EEA1 (early endosome antigen 1)
- SYTL1 (synaptotagmin like 1)
- RAB39A (RAB39A, member RAS oncogene family)
- RBSN (rabenosyn, RAB effector)
- STX5 (syntaxin 5)
- STX6 (syntaxin 6)
- STX4 (syntaxin 4)
- SYT1 (synaptotagmin 1)
- VAMP1 (vesicle associated membrane protein 1)
- SYT3 (synaptotagmin 3)
- RAB9B (RAB9B, member RAS oncogene family)
- GOSR2 (golgi SNAP receptor complex member 2)
- RPH3AL (rabphilin 3A like (without C2 domains))
- STX2 (syntaxin 2)
- SNAP47 (synaptosome associated protein 47)
- TSNARE1 (t-SNARE domain containing 1)
- SYTL3 (synaptotagmin like 3)
- SNAP29 (synaptosome associated protein 29)
- VAMP7 (vesicle associated membrane protein 7)
- SNAP25 (synaptosome associated protein 25)
- GNAI3 (G protein subunit alpha i3)
- STX1B (syntaxin 1B)
- RAB9A (RAB9A, member RAS oncogene family)
- RPH3A (rabphilin 3A)
- VTI1A (vesicle transport through interaction with t-SNAREs 1A)
- SYT12 (synaptotagmin 12)
- WIPI2 (WD repeat domain, phosphoinositide interacting 2)
- VAMP5 (vesicle associated membrane protein 5)
- SAMD9L (sterile alpha motif domain containing 9 like)
- C2CD4B (C2 calcium dependent domain containing 4B)
- SYTL2 (synaptotagmin like 2)
- SYT14 (synaptotagmin 14)
- SNAP23 (synaptosome associated protein 23)
- NKD2 (NKD inhibitor of Wnt signaling pathway 2)
- SNAPIN (SNAP associated protein)
- VAV3 (vav guanine nucleotide exchange factor 3)
- SEC22A (SEC22 homolog A, vesicle trafficking protein)
- BNIP1 (BCL2 interacting protein 1)
- TC2N (tandem C2 domains, nuclear)
- RAB8A (RAB8A, member RAS oncogene family)
- C2CD4A (C2 calcium dependent domain containing 4A)
- STX11 (syntaxin 11)
- SYT2 (synaptotagmin 2)
- SEC22C (SEC22 homolog C, vesicle trafficking protein)
- STX17 (syntaxin 17)
- SYT11 (synaptotagmin 11)
- VAMP8 (vesicle associated membrane protein 8)
- STX7 (syntaxin 7)
- VTI1B (vesicle transport through interaction with t-SNAREs 1B)
